# positive regulation of glial cell migration

Organism: Bos taurus
Source: Gene Ontology annotations
Aspect: biological process
Evidence codes: IEA electronic annotation

Any process that activates or increases the frequency, rate or extent of glial cell migration.

Genes annotated directly (1):
- CRKL (CRK like proto-oncogene, adaptor protein): involved in, IEA

Further genes annotated to more specific terms (1):
TREM2

Identifier: GO:1903977
Synonyms: positive regulation of glia cell migration; up regulation of glia cell migration; up regulation of glial cell migration; up-regulation of glia cell migration; up-regulation of glial cell migration; upregulation of glia cell migration
Parent terms: is a positive regulation of cell migration; is a regulation of glial cell migration
Regulates: positively regulates glial cell migration
Child terms with annotated genes: positive regulation of microglial cell migration (1)
